Organism: Homo sapiens
Source: ChEA3 tissue library, lymphatic
Content: genes co-expressed with the factor in samples of this tissue

Co-expressed genes (300):
ZNF713 MGC2752 MRPS17P1 TRMT10B HAP1 SAG AC074019.2 KCNA7 CRX HYPK RSBN1L PCDHB1 RP11-307A17.2 YWHAQP5 RP11-382D8.5 TERB1 CTC-539A10.7 BNIP3P28 ZNF556 CFAP97D1 ZNF793 KIF6 ELOCP33 ZNF157 IGHVII-44-3
ZBTB8B PLA2G2C IZUMO2 CTD-2521M24.4 ZCCHC7 RP11-339B9.1 SLC19A4P TATDN3 MTCO1P25 MOBP C2orf81 OPRD1 OR51E2 RP5-1000K24.2 AC110926.4 TRIM73 LYRM7 CDHR4 AC008686.1 FOXL2NB SLC35E3 PDE11A RP11-77H9.1 RBM22P2 TMPRSS11BNL
LRRD1 LDHBP1 BOLL SLC5A5 SLC52A1 RP11-566K19.12 RP11-2I17.1 GALR1 RP11-503N18.5 THAP5 AL353898.1 GSDMA TSPAN10 GABPB2 ZNF430 ST18 GSTT4 RP11-209M4.1 CYP20A1 AC005176.2 RP11-111M22.2 CEACAM22P RPL32P3 ZNF843 LLNLF-187D8.1
AC073065.3 CMB9-22P13.1 RP11-586D19.1 CYP4F8 ZIK1P1 MPLKIP TMEM145 TCEANC2 CNOT4 CFAP107 TUBD1 EFCAB5 CYP3A43 AP003068.18 RP11-310N16.1 IGHVII-30-43 TRIM72 HDIP1 LRRC57 B3GNT6 AARD CATSPERG RP11-44F14.1 BCL2L15 AGBL4
RNFT2 ZNF326 RP11-809N15.3 CFAP74 AC009967.3 YAF2 FBXO48 NPFFR1 ZNF273 ZNF382 GDPGP1 CA6 NANOG WNT9B RP5-1198O20.5 XPNPEP3 CCDC174 LRTOMT SMIM31 ZNF665 AC016712.1 ATP1A4 RPS20P22 BEND2 ARID4B
CREG2 PRR23C INGX MTCO3P21 GABRG3 FRG2 DNAJC7 SLC36A2 ZNG1B BNIP3P37 TLK1 RP1-34L19.1 MTND2P12 RP5-961K14.2 MTND4P30 PAAF1 SLTM ZNF26 RP11-229P13.2 CFAP221 ZBTB8A TMEM105 PMCHL1 RP11-597G23.1 ADGRD2
CEP135 SLC14A2 CYP27C1 CDH7 FCAR TMEM130 RPS2P45 FOXI3 RP11-1016B18.1 TTC19 HNRNPA1P54 TMEM52B PRR19 RP11-208P4.1 RP11-804M7.1 AL354828.1 MAGEA10 ZNF99 HERC2P8 PRSS40A KLHL33 ARHGAP42P5 CWF19L2 CRYBB2P1 THAP6
OR7A17 RP11-346I3.2 PCDHA10 FRMPD1 SPATA31C1 PDE6A SLC16A7 FUT2BP HERC2P5 S1PR2 RAD9A HNRNPA3P15 RP11-386I23.1 MPHOSPH8 ZBTB25 VSNL1 RNF222 UPF3B AMD1P4 NBR2 MTFMT GOSR1 RP11-294O2.1 ZNF570 SH3KBP1
HYKK CCDC62 L2HGDH ZNF506 AC010287.1 ZNF674 ATAD3C IDO2 RP11-354K4.1 ZNF766 BCL11A ETFBKMT NOS1 OR7E94P MGAT4C ZNF681 TUT4 BORCS8 ZNF738 GPR82 DISP2 ZFP14 AC012454.4 ASB14 RP11-365F18.3
BBIP1 COA1 FAM197Y8 PCDHA9 AP1S3 DUSP28 OPHN1 WDR17 NSRP1 AC010886.2 HMGB1P39 DMTF1 LINC02210 SH2D3A DDX50P1 SERBP1P3 RP11-570L14.1 MEIOC RP11-722G7.1 CYP1A2 C17orf75 NSD3 SLC25A21 AC074141.3 RSKR
C2orf68 SLC28A2 ATP1B4 UQCRHL GTF2IRD2 ABHD1 RP11-486A14.1 PANO1 FAM227A MAP3K15 CACNG8 STPG1 KLC3 ORC6 MOGAT3 ARID4A ZNF554 GMEB1 AGO3 RP11-163E9.1 AIPL1 PSMD10P2 LIAS RPS6P20 LRAT
FTLP10 SHOC2 LIN28A PCDHA4 HINFP ZNF8 ZIM3 POU5F1B FAM133B PNN P2RX5-TAX1BP3 AK7 ZNF791 RP11-820K3.2 FOXP1 ATG10 PPIAL4G RP11-347C12.3 AC019109.1 ZNF439 DNAAF10 TARM1 ZKSCAN3 STAC2 BEND5

Transcription factor: ZC3H8 (zinc finger CCCH-type containing 8)
